Organism: Mus musculus
Source: Rat Genome Database disease ontology annotations
Evidence codes: IAGP association of genotype and phenotype; ISO sequence orthology

Genes annotated directly (1):
- Sgcg (sarcoglycan, gamma (dystrophin-associated glycoprotein)): IAGP from MouseDO; ISO from CTD; ISO from OMIM; 2 more

Disease: autosomal recessive limb-girdle muscular dystrophy type 2C
An autosomal recessive limb-girdle muscular dystrophy that has material basis in homozygous mutation in the gamma-sarcoglycan gene (SGCG) on chromosome 13q12.
Identifier: DOID:0110277
Synonyms: autosomal recessive limb-girdle muscular dystrophy 5; DMDA; DMDA1; Duchenne-like muscular dystrophy, autosomal recessive, type 1; gamma-sarcoglycanopathy; LGMD2C
Parent terms: is a autosomal recessive limb-girdle muscular dystrophy
